Organism: Homo sapiens
Source: Human Phenotype Ontology gene annotations

Genes with this phenotype in their diseases (3):
- NLRP12 (NLR family pyrin domain containing 12): familial cold autoinflammatory syndrome 2 (OMIM:611762, 1/3)
- IL27RA (interleukin 27 receptor subunit alpha): Immunodeficiency 134 (Epstein-Barr virus-specific) (OMIM:621405, 1/1)
- CR2 (complement C3d receptor 2): immunodeficiency, common variable, 7 (OMIM:614699, 1/1)

Phenotype: Pharyngalgia
An unpleasant sensation characterized by physical discomfort (such as pricking, throbbing, or aching) and perceived to originate in the throat.
Identifier: HP:0033050
Synonyms: Pharyngodynia; Sore throat; Throat discomfort; Throat pain
Parent terms: is a Pain; is a Abnormal pharynx physiology
